Organism: Caenorhabditis elegans
Source: Gene Ontology annotations
Aspect: biological process
Evidence codes: IBA biological aspect of ancestor

Genes annotated directly (1):
- nrde-2 (Nuclear exosome regulator NRDE2): involved in, IBA

Further genes annotated to more specific terms (6):
- daz-1 (DAZ protein 1)
- gld-1 (Female germline-specific tumor suppressor gld-1)
- imph-1 (K Homology domain-containing protein)
- larp-1 (La-related protein 1)
- meic-1 (Gamma-tubulin complex component)
- tent-5 (polynucleotide adenylyltransferase)

GO term: negative regulation of RNA catabolic process
Any process that stops, prevents or reduces the frequency, rate or extent of RNA catabolic process.
Identifier: GO:1902369
Synonyms: down regulation of RNA breakdown; down regulation of RNA catabolic process; down regulation of RNA catabolism; down regulation of RNA degradation; down-regulation of RNA breakdown; down-regulation of RNA catabolic process
Parent terms: is a negative regulation of catabolic process; is a negative regulation of RNA metabolic process
Regulates: negatively regulates RNA catabolic process
Child terms with annotated genes: RNA stabilization (6); negative regulation of mRNA catabolic process (7)
